Organism: Rattus norvegicus
Source: PANTHER Pathway, Enrichment Map gene sets
Note: members projected from human orthologs

Genes (8):
- Pck1 (phosphoenolpyruvate carboxykinase 1)
- Clybl (citramalyl-CoA lyase)
- Pdha2 (pyruvate dehydrogenase E1 subunit alpha 2)
- Cs (citrate synthase)
- Pkm (pyruvate kinase M1/2)
- Acly (ATP citrate lyase)
- Pklr (pyruvate kinase L/R)
- Pc (pyruvate carboxylase)

Pathway: Pyruvate metabolism
Identifier: P02772
